negative regulation of stem cell population maintenance
Homo sapiens, Gene Ontology annotations

Any process that stops, prevents or reduces the frequency, rate or extent of stem cell population maintenance.

Identifier: GO:1902455
Synonyms: down regulation of stem cell maintenance; down-regulation of stem cell maintenance; downregulation of stem cell maintenance
Parent terms: is a negative regulation of developmental process; is a negative regulation of multicellular organismal process; is a regulation of stem cell population maintenance
Regulates: negatively regulates stem cell population maintenance
Child terms with annotated genes: negative regulation of somatic stem cell population maintenance (1)
Aspect: biological process
Evidence codes: IEA electronic annotation; IMP mutant phenotype; ISS sequence or structural similarity; NAS non-traceable author statement

Genes annotated directly (21):
- ARID4A (AT-rich interaction domain 4A): involved in, NAS PMID:28554894
- ARID4B (AT-rich interaction domain 4B): involved in, NAS PMID:28554894
- BRMS1 (BRMS1 transcriptional repressor and anoikis regulator): involved in, NAS PMID:28554894
- BRMS1L (BRMS1 like transcriptional repressor): involved in, NAS PMID:28554894
- HDAC1 (histone deacetylase 1): involved in, NAS PMID:28554894
- HDAC2 (histone deacetylase 2): involved in, NAS PMID:28554894
- ING1 (inhibitor of growth family member 1): involved in, NAS PMID:28554894
- ING2 (inhibitor of growth family member 2): involved in, NAS PMID:28554894
- LOXL2 (lysyl oxidase like 2): involved in, ISS; IEA
- OGT (O-linked N-acetylglucosamine (GlcNAc) transferase): involved in, NAS PMID:28554894
- RBBP4 (RB binding protein 4, chromatin remodeling factor): involved in, NAS PMID:28554894
- RBBP7 (RB binding protein 7, chromatin remodeling factor): involved in, NAS PMID:28554894
- SAP130 (Sin3A associated protein 130): involved in, NAS PMID:28554894
- SAP30 (Sin3A associated protein 30): involved in, NAS PMID:28554894
- SAP30L (SAP30 like): involved in, NAS PMID:28554894
- SIN3A (SIN3 transcription regulator family member A): involved in, NAS PMID:28554894
- SINHCAF (SIN3-HDAC complex associated factor): involved in, NAS PMID:28554894
- SUDS3 (SIN3A corepressor complex component SDS3): involved in, NAS PMID:28554894
- TET1 (tet methylcytosine dioxygenase 1): involved in, NAS PMID:28554894
- WNT9B (Wnt family member 9B): involved in, IMP PMID:25640183
- ZNF706 (zinc finger protein 706): involved in, ISS; IEA

Complexes and other annotated entities (2):
- SIN3A histone deacetylase complex: involved in, NAS PMID:28554894
- SIN3A histone deacetylase complex, ES cell-specific variant: involved in, NAS PMID:28554894

Further genes annotated to more specific terms (1):
MIR145
